Organism: Homo sapiens
Source: Harmonizome dataset TISSUES Text-mining Tissue Protein Expression Evidence Scores
Set type: tissue
Association: protein-tissue associations from automated text-mining of biomedical literature
Measurement: association by text-mining

Genes (131):
TMEM132D NPS SP140 RPS6 MIXL1 TIMELESS GHITM RING1 LGALS4 BIRC8 RPS6KB1 ASPN CALM3 CALM2 CALM1 SOX14 DBI ACAA1 NPFFR2 DDC DDX20 NGDN RBM4 PCSK2 INSR
PGLYRP2 TOR1A ACP3 PROK2 CYP20A1 TREH USP2 DLST YJU2B COL6A3 RAB3B LSM4 PRMT2 GHDC DFFB INS DECR1 SPTB XDH NR6A1 HMGB3 GNB1 EEF2 MFN1 KMO
HDAC7 SCN10A PDHX MNX1 ADCY2 ARC TALDO1 ADH1A RHEB HSD17B1 NPC2 STAR HSPA4 POLDIP3 GK HTRA2 TUBA1A MFN2 RIPK4 OPA1 PAM CSN1S1 CSNK2A1 SCP2 IMMT
RAB3A DDX19B FMN1 GLO1 SRI NPC1 PTPRD PTPN12 PROCR HSPA9 COLQ LAP3 RBP4 SFTPB FDX1 LBR FUT2 FOXL2 NR1I3 EPHX2 AKT1 PTPN11 HSP90AA1 CTSB ITGA2
PTS PGRMC2 SERPINB1 TGM2 CTRL NMU NR5A1 TYRO3 NOTCH1 SPTA1 IVD APAF1 MGAM DNM2 PPP1R12A PTCH1 NR1I2 MECOM HMGCR KLF10 MYEF2 HPGDS SCARB1 ATIC HSD17B6
HSPA8 EIF4E FST AQP1 ALPP REL

Set: pupa
An intermediate usually quiescent stage of a metamorphic insect as a bee, moth, or beetle that occurs between the larva and the imago, is usually enclosed in a cocoon or protective covering, and undergoes internal changes by which larval structures are replaced by those typical of the imago. (BRENDA Tissue and Enzyme Source Ontology, BTO_0001143)
